GO term: multivesicular body membrane disassembly
Species: Schizosaccharomyces pombe
Database: Gene Ontology annotations
Description: The controlled breakdown of the membranes of multivesicular bodies.
Identifier: GO:0034496
Synonyms: MVB membrane disassembly
Parent terms: is a membrane disassembly; part of multivesicular body organization
Aspect: biological process
Evidence codes: IBA biological aspect of ancestor

Genes annotated directly (1):
- atg15 (autophagy-associated lipase Atg15): involved in, IBA
